alpha-mannosidosis
Mus musculus, Rat Genome Database disease ontology annotations

A lysosomal storage disease that has material basis in deficiency of the alpha-D-manosidase enzyme resulting in the impairment of cell function from a build up of complex sugars derived from glycoproteins in the lysosome.

Identifier: DOID:3413
Synonyms: alpha-D-mannosidosis; alpha mannosidase B deficiency; alpha-mannosidase deficiencies; alpha-mannosidase deficiency; alpha-Mannosidoses; alpha-mannosidosis, type I
Parent terms: is a Mannosidase Deficiency Diseases
Evidence codes: IAGP association of genotype and phenotype; ISO sequence orthology

Genes annotated directly (1):
- Man2b1 (mannosidase 2, alpha B1): IAGP from MouseDO; ISO from CTD; ISO from OMIM; 1 more
